# CD4 T cell receptor signaling-ERK cascade

Organism: Homo sapiens
Source: INOH, ConsensusPathDB

Genes (44):
ARAF, BRAF, CD247, CD3D, CD3E, CD3G, CD4, GRB2, HLA-DPA1, HLA-DPB1, HLA-DQA1, HLA-DQA2, HLA-DQB1, HLA-DQB2, HLA-DRA, HLA-DRB1, HLA-DRB3, HLA-DRB4, HRAS, ITK, ITPR1, ITPR3, KRAS, LAT, LCK,
MAP2K1, MAP2K2, MAPK1, MAPK3, NRAS, PLCG1, PLCG2, RAF1, RASGRP1, SOS1, SOS2, TRAC, TRAV19, TRAV29DV5, TRAV8-4, TRBC1, TRBV12-3, TRBV7-9, ZAP70
